GO term: retinyl-palmitate esterase activity
Species: Danio rerio
Database: Gene Ontology annotations
Description: Catalysis of the reaction: retinyl palmitate + H2O = retinol + palmitate + H+.
Identifier: GO:0050253
Parent terms: is a carboxylic ester hydrolase activity
Child terms with annotated genes: all-trans-retinyl-palmitate hydrolase, 11-cis retinol forming activity (2)
Aspect: molecular function
Evidence codes: IBA biological aspect of ancestor

Genes annotated directly (1):
- si:dkey-177p2.18 (si:dkey-177p2.18): enables, IBA

Further genes annotated to more specific terms (2):
rpe65a, rpe65c
